Structure: ABplpppapp
Species: Caenorhabditis elegans
Database: WormBase anatomy annotations
Description: embryonic cell
Identifier: WBbt:0005958
Parent terms: is a apoptotic cell; is a embryonic cell

Genes expressed here (5):
- hcp-3 (Histone H3-like centromeric protein hcp-3): uncertain, WBPaper00005281
- ten-1 (EGF-like domain-containing protein;Teneurin-1;Tox-GHH domain-containing protein): WBPaper00025239
- let-23 (Receptor tyrosine-protein kinase let-23;receptor protein-tyrosine kinase): WBPaper00045626
- elt-6 (Transcription factor elt-6): WBPaper00004833
- egl-18 (Putative transcription factor egl-18): WBPaper00004833

Genes expressed here: WBPaper00040986 (5):
- cep-1 (Transcription factor cep-1)
- madf-10 (MADF domain-containing protein)
- myrf-2 (Myelin regulatory factor homolog 2, N-terminal)
- nhr-25 (Nuclear hormone receptor family member nhr-25)
- pal-1 (Homeobox protein pal-1)
